Organism: Homo sapiens
Source: DSigDB
Evidence: approved drug, PubChem bioassay activity

Targets (5):
- ABCB1 (ATP binding cassette subfamily B member 1)
- ADRA2A (adrenoceptor alpha 2A)
- ADRA2C (adrenoceptor alpha 2C)
- ADRA2B (adrenoceptor alpha 2B)
- DRD1 (dopamine receptor D1)

Compound: CLONIDINE HYDROCHLORIDE
